Organism: Caenorhabditis elegans
Source: Alliance of Genome Resources disease annotations
Evidence codes: IEA electronic annotation

Associated genes (2):
- abch-1 (ABC transporter domain-containing protein): implicated via orthology, IEA based on ABCG5 (Hsa); IEA based on Abcg5 (Rno)
- abcx-1 (ABC transporter family G domain-containing protein): implicated via orthology, IEA based on ABCG8 (Hsa), Abcg8 (Mmu)

Disease: sitosterolemia
An intestinal disease with autosomal recessive inheritance characterized by unrestricted intestinal absorption of both cholesterol and plant-derived cholesterol-like molecules resulting in xanthomas, arthralgia, premature atherosclerosis, and hemolytic anemia with stomatocytosis and macrothrombocytopenia.
Identifier: DOID:0090019
Synonyms: phytosterolemia; plant sterol storage disease; pseudohomozygous familial hypercholesterolemia; STSL
Parent terms: is a autosomal recessive disease; is a intestinal disease; is a Hypercholesterolemia
Child terms with annotated genes: sitosterolemia 2 (1); sitosterolemia 1 (1)
